Organism: Homo sapiens
Source: Gene Ontology annotations
Aspect: biological process
Evidence codes: IEA electronic annotation

Genes annotated directly (1):
- SLC5A10 (solute carrier family 5 member 10): involved in, IEA

GO term: mannose transmembrane transport
The process in which mannose is transported across a lipid bilayer, from one side of a membrane to the other. Mannose is the aldohexose manno-hexose, the C-2 epimer of glucose. The D-(+)-form is widely distributed in mannans and hemicelluloses and is of major importance in the core oligosaccharide of N-linked oligosaccharides of glycoproteins.
Identifier: GO:0015761
Parent terms: is a hexose transmembrane transport
